Organism: Homo sapiens
Source: Gene Ontology annotations
Aspect: molecular function
Evidence codes: EXP inferred from experiment

Genes annotated directly (2):
- SLC25A15 (solute carrier family 25 member 15): enables, EXP PMID:12807890
- SLC25A29 (solute carrier family 25 member 29): enables, EXP PMID:24652292

GO term: arginine:ornithine antiporter activity
Catalysis of the reaction: arginine(out) + ornithine(in) = arginine(in) + ornithine(out).
Identifier: GO:0043858
Synonyms: arginine-ornithine antiporter activity; arginine/ornithine antiporter activity
Parent terms: is a amino acid transmembrane transporter activity; is a antiporter activity; is a carboxylic acid transmembrane transporter activity
